autosomal recessive nonsyndromic deafness 93
Mus musculus, Alliance of Genome Resources disease annotations

An autosomal recessive nonsyndromic deafness that has material basis in mutation in the CABP2 gene on chromosome 11q13.

Identifier: DOID:0110537
Synonyms: autosomal recessive deafness 93; AUTOSOMAL RECESSIVE NONSYNDROMIC HEARING LOSS 93; CABP2-RELATED CONDITION; CABP2-RELATED DISORDERS; DFNB93
Parent terms: is a autosomal recessive nonsyndromic deafness
Evidence codes: IEA electronic annotation; TAS traceable author statement

Associated genes (1):
- Cabp2 (calcium binding protein 2): implicated, TAS (Cabp2<tm1b(KOMP)Mbp>) PMID:28183797 | implicated via orthology, IEA based on CABP2 (Hsa)
